Organism: Mus musculus
Source: Alliance of Genome Resources disease annotations
Evidence codes: IEA electronic annotation

Associated genes (9):
- Chit1 (chitinase 1): implicated via orthology, IEA based on CHIT1 (Hsa)
- Cyp2e1 (cytochrome P450, family 2, subfamily e, polypeptide 1): marker via orthology, IEA based on CYP2E1 (Hsa)
- Ephx1 (epoxide hydrolase 1, microsomal): implicated via orthology, IEA based on EPHX1 (Hsa)
- Gstm1 (glutathione S-transferase, mu 1): implicated via orthology, IEA based on GSTM1 (Hsa)
- Gstm2 (glutathione S-transferase, mu 2): implicated via orthology, IEA based on GSTM1 (Hsa)
- Gstm3 (glutathione S-transferase, mu 3): implicated via orthology, IEA based on GSTM1 (Hsa)
- Gstm6 (glutathione S-transferase, mu 6): implicated via orthology, IEA based on GSTM1 (Hsa)
- Nos2 (nitric oxide synthase 2, inducible): marker via orthology, IEA based on Nos2 (Rno)
- Tnc (tenascin C): marker via orthology, IEA based on TNC (Hsa)

Disease: asbestosis
A pneumoconiosis caused by inhalation and retention of asbestos fibers.
Identifier: DOID:10320
Synonyms: Asbestoses; Idiopathic Interstitial Pneumonitis - from Asbestos Exposure; Pulmonary Fibrosis - from Asbestos Exposure
Parent terms: is a pneumoconiosis
